# CAPNS1

Organism: Homo sapiens
Source: Harmonizome dataset NURSA Protein-Protein Interactions
Set type: interacting protein
Association: protein-protein associations by co-occurrence of proteins in complexes recovered using IP-MS
Measurement: protein complex by immuno-precipitation followed by mass spectrometry

calpain, small subunit 1. This gene is a member of the calpain small subunit family. Calpains are calcium-dependent cysteine proteinases that are widely distributed in mammalian cells. Calpains operate as heterodimers, comprising a specific large catalytic subunit (calpain 1 subunit in Calpain I, and calpain 2 subunit in Calpain II), and a common small regulatory subunit encoded by this gene. This encoded protein is essential for the stability and function of both calpain heterodimers, whose proteolytic activities influence various cellular functions including apoptosis, proliferation, migration, adhesion, and autophagy. Calpains have been implicated in neurodegenerative processes, such as myotonic dystrophy. A pseudogene of this gene has been defined on chromosome 1. Alternative splicing results in multiple transcript variants. [provided by RefSeq, Oct 2014] (NCBI Entrez Gene Database, 826)

Genes (8):
- PPFIBP1 (PPFIB scaffold protein 1)
- PLOD2 (procollagen-lysine,2-oxoglutarate 5-dioxygenase 2)
- ACACA (acetyl-CoA carboxylase alpha)
- CUL5 (cullin 5)
- WNK1 (WNK lysine deficient protein kinase 1)
- AIMP2 (aminoacyl tRNA synthetase complex interacting multifunctional protein 2)
- DCTN1 (dynactin subunit 1)
- HEATR5A (HEAT repeat containing 5A)

Link: http://www.ncbi.nlm.nih.gov/gene/826
